Organism: Drosophila melanogaster
Source: FlyBase phenotype annotations (phenotypic class, or the anatomical structure affected)

Genes whose perturbation gives this phenotype (3):
- CycA (Cyclin A): CycA<3> PMID:11861485
- hb (hunchback): hb<9> (embryonic stage) PMID:35381219; hb<12> PMID:11861485
- spdo (sanpodo): spdo<G104> PMID:12874131

Phenotype: embryonic GW neuron
Embryonic motor neuron precursor that develops from the first ganglion mother cell in the 7-3 lineage (GMC 7-3a) (Higashijima et al., 1996; Isshiki et al., 2001) and is the Notch ON descendant of this GMC (Lee and Lundell, 2007). One of these cells is produced in each thoracic, abdominal (A1-A8) and labial hemisegment (Higashijima et al., 1996; Rogulja-Ortmann et al., 2007; Rickert et al., 2018). It only develops into a larval neuron in segments S3-T2, in more posterior segments it undergoes programmed cell death (Rogulja-Ortmann et al., 2007; Rickert et al., 2018).
Identifier: FBbt:00001586
Synonyms: embryonic 7-3M
Parent terms: is a developing embryonic structure; is a Notch ON hemilineage primary neuron; is a NB7-3 lineage neuron; is a immature primary neuron; part of presumptive embryonic/larval nervous system
